GO0006656 phosphatidylcholine biosynthetic process
Mus musculus, miEAA, miRWalk GO mature

microRNAs (5):
mmu-miR-15a-5p, mmu-miR-155-5p, mmu-miR-124-3p, mmu-miR-9-5p, mmu-miR-34b-5p
